GO term: negative regulation of cell adhesion
Species: Caenorhabditis elegans
Database: Gene Ontology annotations
Description: Any process that stops, prevents, or reduces the frequency, rate or extent of cell adhesion.
Identifier: GO:0007162
Synonyms: down regulation of cell adhesion; down-regulation of cell adhesion; downregulation of cell adhesion
Parent terms: is a regulation of cell adhesion; is a negative regulation of cellular process
Regulates: negatively regulates cell adhesion
Child terms with annotated genes: negative regulation of cell-cell adhesion (1)
Aspect: biological process
Evidence codes: IBA biological aspect of ancestor

Genes annotated directly (1):
- plx-2 (Plexin-2): involved in, IBA

Further genes annotated to more specific terms (1):
dpy-11
